# Lobar Pneumonia

Organism: Homo sapiens
Source: DisGeNET, all sources
Class: Disease or Syndrome

Score 0.3 or more (54):
- CCL2 (C-C motif chemokine ligand 2)
- CASP1 (caspase 1)
- IFNG (interferon gamma)
- IL6 (interleukin 6)
- IL17A (interleukin 17A)
- CXCL9 (C-X-C motif chemokine ligand 9)
- CCL17 (C-C motif chemokine ligand 17)
- ABCF1 (ATP binding cassette subfamily F member 1)
- PARP1 (poly(ADP-ribose) polymerase 1)
- AGT (angiotensinogen)
- AHR (aryl hydrocarbon receptor)
- CD40LG (CD40 ligand)
- CCR1 (C-C motif chemokine receptor 1)
- CCR6 (C-C motif chemokine receptor 6)
- CSF2 (colony stimulating factor 2)
- EGR1 (early growth response 1)
- CXCR3 (C-X-C motif chemokine receptor 3)
- CXCL1 (C-X-C motif chemokine ligand 1)
- HMOX1 (heme oxygenase 1)
- IKBKB (inhibitor of nuclear factor kappa B kinase subunit beta)
- IL1B (interleukin 1 beta)
- IL1R1 (interleukin 1 receptor type 1)
- IL2RB (interleukin 2 receptor subunit beta)
- IL4 (interleukin 4)
- IL5RA (interleukin 5 receptor subunit alpha)
- IL6ST (interleukin 6 cytokine family signal transducer)
- CXCR2 (C-X-C motif chemokine receptor 2)
- IL13 (interleukin 13)
- IL18 (interleukin 18)
- ITGB2 (integrin subunit beta 2)
- MYD88 (MYD88 innate immune signal transduction adaptor)
- MYLK (myosin light chain kinase)
- PF4 (platelet factor 4)
- POMC (proopiomelanocortin)
- CCL4 (C-C motif chemokine ligand 4)
- CCL7 (C-C motif chemokine ligand 7)
- CCL8 (C-C motif chemokine ligand 8)
- CCL11 (C-C motif chemokine ligand 11)
- CCL19 (C-C motif chemokine ligand 19)
- CCL20 (C-C motif chemokine ligand 20)
- CCL24 (C-C motif chemokine ligand 24)
- CXCL5 (C-X-C motif chemokine ligand 5)
- CX3CL1 (C-X3-C motif chemokine ligand 1)
- SPP1 (secreted phosphoprotein 1)
- TGFB1 (transforming growth factor beta 1)
- TLR4 (toll like receptor 4)
- TNF (tumor necrosis factor)
- TNFRSF1A (TNF receptor superfamily member 1A)
- TNFRSF1B (TNF receptor superfamily member 1B)
- IL1R2 (interleukin 1 receptor type 2)
- CCR9 (C-C motif chemokine receptor 9)
- SIRT1 (sirtuin 1)
- IL33 (interleukin 33)
- CCR2 (C-C motif chemokine receptor 2)

Score below 0.1, mostly text-mined (86):
CRP, PTAFR, MBL2, CCL5, PROCR, NLRP3, ACTB, AGRP, ANGPT2, STS, CALCA, CDKN3, CEBPD, CHI3L1, CRK, MAPK14, CTAA1, DOCK3, ELANE, F2RL1, GABPA, HMGB1, IL1A, CXCL10, ITGAM,
LCN2, LEP, LEPR, LNPEP, MT-CO1, MT-CO2, NFE2L2, GNE, PEBP1, SERPINE1, SERPINB6, PKD1, PLG, MED1, PPBP, MAPK1, PTGS1, PTGS2, RPL22, CCL22, SELPLG, TFF2, TFPI, TLR2, TLR3,
UROD, AIMP2, NR1I2, SPHK1, ARTN, HACD1, S1PR2, TRIP10, GRAP2, CAP1, SORBS1, AHSA1, IRAK3, BRD4, IL17RA, RNF19A, IBTK, POLDIP2, IL37, PYCARD, IL22, MBL3P, ANGPTL4, IL17D, TREM1,
SLC52A1, ITLN1, MYDGF, PGLYRP4, NLRC4, PGLYRP3, IL22RA2, IL27, IRGM, POTEF, MTCO2P12

UMLS: C0032300
